GO term: calcium ion import into cytosol
Species: Gallus gallus
Database: Gene Ontology annotations
Description: The directed movement of calcium ion into a cytosol.
Identifier: GO:1902656
Parent terms: is a calcium ion transport
Child terms with annotated genes: calcium ion import across plasma membrane (15)
Aspect: biological process
Evidence codes: IEA electronic annotation; IMP mutant phenotype

Genes annotated directly (2):
- TAS2R40 (taste 2 receptor member 40): involved in, IMP (part of cellular response to dextromethorphan; part of cellular response to diphenidol) PMID:25796330
- TRPV4 (transient receptor potential cation channel subfamily V member 4): involved in, IEA

Further genes annotated to more specific terms (14):
CACNA1C, CACNA1D, CACNA1E, CACNA1H, CACNA1I, SLC24A1, SLC24A2, SLC24A4, TRPM1, TRPM2, TRPV1, TRPV2, TRPV3, TRPV6
